# smooth muscle adaptation (GO:0014805)

Organism: Homo sapiens
Source: miEAA, GO Annotations indirect mature

microRNAs (6):
- hsa-miR-204-5p
- hsa-miR-877-3p
- hsa-miR-21-5p
- hsa-miR-106a-5p
- hsa-miR-24-3p
- hsa-miR-887-3p
